resting tremor
Homo sapiens, Harmonizome dataset HPO Gene-Disease Associations

A resting tremor occurs when muscles are at rest and becomes less noticeable or disappears when the affected muscles are moved. Resting tremors are often slow and coarse. (Human Phenotype Ontology, HP_0002322)

Link: http://compbio.charite.de/hpoweb/showterm?id=HP:0002322
Set type: phenotype
Association: gene-phenotype associations by mapping disease genes to disease phenotypes
Measurement: association by data aggregation

Genes (10):
- GIGYF2 (GRB10 interacting GYF protein 2)
- ADCY5 (adenylate cyclase 5)
- EIF4G1 (eukaryotic translation initiation factor 4 gamma 1)
- FMR1 (fragile X messenger ribonucleoprotein 1)
- VPS35 (VPS35 retromer complex component)
- PINK1 (PTEN induced kinase 1)
- LRRK2 (leucine rich repeat kinase 2)
- ATP6AP2 (ATPase H+ transporting accessory protein 2)
- PARK7 (Parkinsonism associated deglycase)
- POLG (DNA polymerase gamma, catalytic subunit)
